ATG14 (Saccharomyces cerevisiae): relations recorded in curated interaction databases

ATG14 interacts with BET1 (BioGRID) [PMID 23904270]; NAB2 (BioGRID) [PMID 19840948]; SSA1 (IntAct) [PMID 19536198]; TAF1 (BioGRID) [PMID 22875988].